Organism: Gallus gallus
Source: Gene Ontology annotations
Aspect: biological process
Evidence codes: IBA biological aspect of ancestor; IEA electronic annotation; ISS sequence or structural similarity

Genes annotated directly (2):
- UGDH (UDP-glucose 6-dehydrogenase): involved in, IEA; ISS
- CHST3 (carbohydrate sulfotransferase 3): involved in, IBA; IEA; ISS

Genes annotated directly: involved in, IBA; IEA (8):
CSGALNACT2, XYLT1, CHPF, CHSY3, CHST7, CHPF2, CSGALNACT1, XYLT2

Genes annotated directly: involved in, IBA (5):
A0A1D5P9Q8, B3GAT1, B3GAT1L, B3GAT3, CHSY1

Genes annotated directly: involved in, IEA (4):
B3GALT6 SLC35B2 CHST13 CHST12

GO term: chondroitin sulfate proteoglycan biosynthetic process
The chemical reactions and pathways resulting in the formation of chondroitin sulfate proteoglycans, which consist of a core protein linked to a chondroitin sulfate glycosaminoglycan. The chondroitin sulfate chain is composed of the repeating disaccharide unit beta-(1,4)-D-glucuronic acid-beta-(1,3)-N-acetyl-D-galactosamine, the latter of which can be O-sulfated. Chondroitin sulfate chains are covalently linked to serine/threonine residues (O-linked) of the core protein via a tetrasaccharide linker sequence (xylose-galactose-galactose-glucuronate).
Identifier: GO:0050650
Synonyms: chondroitin sulfate proteoglycan anabolism; chondroitin sulfate proteoglycan biosynthesis; chondroitin sulfate proteoglycan formation; chondroitin sulfate proteoglycan synthesis; chondroitin sulphate proteoglycan biosynthesis; chondroitin sulphate proteoglycan biosynthetic process
Parent terms: is a proteoglycan biosynthetic process; is a chondroitin sulfate proteoglycan metabolic process; is a protein O-linked glycosylation via xylose
